# lateral crista

Organism: Danio rerio
Source: ZFIN single-gene phenotypes, by affected structure or process
Aspect: zebrafish anatomy

Patch of thickened, pseudostratified epithelium that is associated with the lateral semicircular canal. It consists of regular arrays of sensory hair cells interspersed with supporting cells. The lateral crista has its own characteristic shape and polarity pattern. (See Anatomical Atlas entry for sensory patches of the ear by T. Whitfield.)

Genes whose perturbation gives this phenotype (36):
- ncoa3 (nuclear receptor coactivator 3): (chondrocyte aggregated) ncoa3<bsl456/bsl456>; hu5910Tg ZDB-PUB-201217-13; (chondrocyte aggregated) ncoa3<bsl456/bsl456>; hu5910Tg; um14Tg ZDB-PUB-201217-13
- get1 (guided entry of tail-anchored proteins factor 1): (hair cell has fewer parts of type hair cell ribbon synapse) get1<hi1482Tg/hi1482Tg> ZDB-PUB-151125-15
- kif3b (kinesin family member 3B): (cilium decreased variability of size) kif3b<jj203/jj203> ZDB-PUB-120207-18
- ptgs2a (prostaglandin-endoperoxide synthase 2a): (has fewer parts of type lateral crista kinocilium) WT + MO2-ptgs2a ZDB-PUB-140901-1
- hdac6 (histone deacetylase 6): (kinocilium decreased amount) hdac6<sh400/sh400> ZDB-PUB-210717-5; (kinocilium decreased distribution) hdac6<sh400/sh400> ZDB-PUB-210717-5
- ptgs1 (prostaglandin-endoperoxide synthase 1): (has fewer parts of type lateral crista kinocilium) WT + MO1-ptgs1 ZDB-PUB-140901-1
- ap1b1 (adaptor related protein complex 1 subunit beta 1): (hair cell morphology) ap1b1<t20325/t20325>; vo8Tg ZDB-PUB-130425-2
- crb2a (crumbs cell polarity complex component 2a): (ciliary shaft has extra parts of type lateral crista intraciliary transport particle) crb2a<m98/m98> ZDB-PUB-170909-6; (ciliary shaft spatial pattern) crb2a<m98/m98> ZDB-PUB-170909-6; (ciliary shaft increased amount) crb2a<m98/m98> ZDB-PUB-170909-6; 1 more
- eya1 (EYA transcriptional coactivator and phosphatase 1): (absent) eya1<to15b/to15b> ZDB-PUB-970210-20; (absent) eya1<tp85b/tp85b> ZDB-PUB-970210-20
- atp2b1a (ATPase plasma membrane Ca2+ transporting 1a): (hair cell decreased amount) WT + MO1-atp2b1a ZDB-PUB-090217-47
- ift74 (intraflagellar transport 74): (cilium decreased distribution) ift74<ouc2031/ouc2031> ZDB-PUB-210911-10; (cilium decreased length) ift74<ouc2031/ouc2031> ZDB-PUB-210911-10
- pax8 (paired box 8): (physical object quality) WT + MO6-pax8 + MO7-pax8 ZDB-PUB-041228-8
- pi4kb (phosphatidylinositol 4-kinase, catalytic, beta): (cilium decreased amount) pi4kb<zf3540/zf3540>; s356tTg ZDB-PUB-201229-18; (cilium decreased amount) pi4kb<zf3541/zf3541>; s356tTg ZDB-PUB-201229-18
- mko: (hypotrophic) mko<jj108/jj108> (AB) ZDB-PUB-070629-12
- glulb (glutamate-ammonia ligase (glutamine synthase) b): (hair cell decreased distribution) s356tTg + CRISPR1-glulb (AB) ZDB-PUB-241114-2; (hair cell decreased amount) s356tTg + CRISPR1-glulb (AB) ZDB-PUB-241114-2; (hair cell decreased amount) s356tTg + MO2-glulb (AB) ZDB-PUB-241114-2; 1 more
- rbm24a (RNA binding motif protein 24a): (kinocilium decreased amount) rbm24a<sdu28/sdu28>; s356tTg ZDB-PUB-201011-7; (kinocilium decreased height) rbm24a<sdu28/sdu28>; s356tTg ZDB-PUB-201011-7
- mir15a-1 (microRNA 15a-1): (aplastic) WT + MO1-mir15a-1 ZDB-PUB-090511-8
- cldn3c (claudin 3c): (cilium decreased length) cldn3c<zf3542/zf3542>; s356tTg (AB) ZDB-PUB-210529-6; (hair cell decreased amount) s356tTg + MO4-cldn3c (AB) ZDB-PUB-210529-6; (cilium decreased length) s356tTg + MO4-cldn3c (AB) ZDB-PUB-210529-6; 1 more
- clrn1 (clarin 1): (stereocilium bundle malformed) clrn1<cwr1003/cwr1003> ZDB-PUB-190518-5; (inner ear receptor cell stereocilium organization decreased process quality) clrn1<cwr1003/cwr1003> ZDB-PUB-190518-5
- wars1 (tryptophanyl-tRNA synthetase 1): (decreased amount) s356tTg + CRISPR1-wars1 + CRISPR2-wars1 + CRISPR3-wars1 + CRISPR4-wars1 ZDB-PUB-220712-12
- abcc4 (ATP binding cassette subfamily C member 4 (PEL blood group)): (has fewer parts of type lateral crista kinocilium) abcc4<zf560/zf560> ZDB-PUB-140901-1
- kif3a (kinesin family member 3A): (cilium decreased amount) kif3a<sa1617/sa1617> ZDB-PUB-160519-37; (cilium decreased length) WT + MO1-kif3a ZDB-PUB-160519-37; (cilium decreased amount) WT + MO1-kif3a ZDB-PUB-160519-37; 3 more
- emx2 (empty spiracles homeobox 2): (vestibular receptor cell stereocilium organization decreased process quality) emx2<idc5/idc5>; vo8Tg ZDB-PUB-170308-6; (stereocilium bundle orientation lateral crista) emx2<idc5/idc5>; vo8Tg ZDB-PUB-170308-6
- ext2 (exostosin glycosyltransferase 2): (decreased amount) ext2<tw25e/tw25e> ZDB-PUB-220914-11
- tomt (transmembrane O-methyltransferase): (hair cell decreased functionality) tomt<nl16/nl16> ZDB-PUB-170524-6
- lhfpl5a (LHFPL tetraspan subfamily member 5a): (stereocilium shaft absent) lhfpl5a<tm290d/tm290d> ZDB-PUB-200207-5; (stereocilium bundle splayed) lhfpl5a<tm290d/tm290d> ZDB-PUB-200207-5; (detection of mechanical stimulus involved in sensory perception of sound arrested) lhfpl5a<tm290d/tm290d> ZDB-PUB-200207-5; 1 more
- ndrg2 (NDRG family member 2): (auditory receptor cell decreased amount) s356tTg + MO1-ndrg2 (AB) ZDB-PUB-230628-61; (auditory receptor cell decreased amount) s356tTg + CRISPR1-ndrg2 ZDB-PUB-230628-61; (kinocilium decreased length) s356tTg + CRISPR1-ndrg2 ZDB-PUB-230628-61; 1 more
- sox10 (SRY-box transcription factor 10): (physical object quality) as11Tg + MO1-sox10 ZDB-PUB-140513-79
- ppargc1a (peroxisome proliferator-activated receptor gamma, coactivator 1 alpha): (has fewer parts of type lateral crista cilium) ppargc1a<sa13186/sa13186> (TU) ZDB-PUB-201120-93; (cilium assembly decreased process quality) ppargc1a<sa13186/sa13186> (TU) ZDB-PUB-201120-93
- ptger4a (prostaglandin E receptor 4 (subtype EP4) a): (has fewer parts of type lateral crista kinocilium) WT + MO2-ptger4a ZDB-PUB-140901-1
- psmc3 (proteasome 26S subunit, ATPase 3): (kinocilium amount) WT + CRISPR2-psmc3 ZDB-PUB-200606-26
- loxhd1b (lipoxygenase homology PLAT domains 1b): (auditory receptor cell decreased amount) AB + MO1-loxhd1b ZDB-PUB-221213-12
- crb2b (crumbs cell polarity complex component 2b): (cilium increased length) crb2b<sa18042/sa18042> ZDB-PUB-170909-6
- smpx (small muscle protein X-linked): (hair cell non-functional) AB + MO2-smpx ZDB-PUB-210703-18; (hair cell non-functional) AB + MO1-smpx ZDB-PUB-210703-18; (stereocilium shortened) AB + MO1-smpx ZDB-PUB-210703-18; 7 more
- wdr31 (WD repeat domain 31): (cilium decreased width) WT + CRISPR1-wdr31 + CRISPR2-wdr31 ZDB-PUB-230521-34; (cilium decreased amount) WT + CRISPR1-wdr31 + CRISPR2-wdr31 ZDB-PUB-230521-34
- crb3a (crumbs cell polarity complex component 3a): (cilium increased length) crb3a<sh346/sh346> ZDB-PUB-170909-6; (cilium increased length) crb3a<sh410/sh410> ZDB-PUB-170909-6

Identifier: ZFA:0000166
Synonyms: lateral crista ampullaris; lateral cristae; lateral semicircular canal sensory patch; lateral semicircular canal sensory patches; lc
Parent terms: is a anatomical entity; is a otic epithelium; part of lateral semicircular canal
